Organism: Mus musculus
Source: Mouse Genome Informatics, Mammalian Phenotype annotations of single-gene genotypes

Genes whose perturbation gives this phenotype (1):
- Lncucc1: Lncucc1<em1Bwu>/Lncucc1<em1Bwu> PMID:33055157

Further genes annotated to more specific terms (23):
- Tmem258 (transmembrane protein 258)
- Pls1 (plastin 1 (I-isoform))
- Adamdec1 (ADAM-like, decysin 1)
- Tlr5 (toll-like receptor 5)
- Gpa33 (glycoprotein A33 transmembrane)
- Myo1d (myosin ID)
- Tnfaip8l1 (tumor necrosis factor, alpha-induced protein 8-like 1)
- Gm16685 (predicted gene, 16685)
- Gpr35 (G protein-coupled receptor 35)
- Fem1a (fem 1 homolog a)
- Muc4 (mucin 4)
- Muc13 (mucin 13, epithelial transmembrane)
- St6galnac1 (ST6 (alpha-N-acetyl-neuraminyl-2,3-beta-galactosyl-1,3)-N-acetylgalactosaminide alpha-2,6-sialyltransferase 1)
- Camk2g (calcium/calmodulin-dependent protein kinase II gamma)
- Zranb1 (zinc finger, RAN-binding domain containing 1)
- Tpsg1 (tryptase gamma 1)
- Lypd8 (LY6/PLAUR domain containing 8)
- Mir139 (microRNA 139)
- Rnf186 (ring finger protein 186)
- Il19 (interleukin 19)
- Scgn (secretagogin, EF-hand calcium binding protein)
- Fam3d (FAM3 metabolism regulating signaling molecule D)
- Atp5if1 (ATP synthase inhibitory factor subunit 1)

Phenotype: abnormal susceptibility to colitis induced morbidity/mortality
differences from the expected moribund state caused by colitis upon treatment of an organism with intestinal inflammation agents such as dextran sodium sulfate (DSS)
Identifier: MP:0013297
Synonyms: abnormal sensitivity to colitis induced morbidity/mortality; altered susceptibility to colitis induced morbidity/mortality
Parent terms: is a abnormal induced morbidity/mortality; is a abnormal susceptibility to induced colitis
Child terms with annotated genes: increased susceptibility to colitis induced morbidity/mortality (18); decreased susceptibility to colitis induced morbidity/mortality (5)
